Organism: Homo sapiens
Source: DGIdb

Targets (8):
- POLB (DNA polymerase beta): DTC
- ALOX15B (arachidonate 15-lipoxygenase type B): DTC
- PLK1 (polo like kinase 1): DTC
- HPGD (15-hydroxyprostaglandin dehydrogenase): DTC
- POLH (DNA polymerase eta): DTC
- HSD17B10 (hydroxysteroid 17-beta dehydrogenase 10): DTC
- EHMT2 (euchromatic histone lysine methyltransferase 2): DTC
- ALDH1A1 (aldehyde dehydrogenase 1 family member A1): DTC

Compound: GNF-PF-2950
